Organism: Mus musculus
Source: miEAA, GO Annotations indirect mature

microRNAs (6):
mmu-let-7b-5p mmu-miR-126a-3p mmu-miR-1930-5p mmu-miR-3065-5p mmu-miR-34b-5p mmu-miR-702-3p

microRNA set: focal adhesion disassembly (GO:0120181)
